Transcription factor: BANP (BTG3 associated nuclear protein)
Species: Homo sapiens
Database: TransmiR v3, ChIP-seq

Level 1: binding at a predicted promoter (97):
hsa-let-7a-3, hsa-let-7b, hsa-mir-10392, hsa-mir-10393, hsa-mir-10526, hsa-mir-1180, hsa-mir-1184-1, hsa-mir-12119, hsa-mir-1231, hsa-mir-1233-2, hsa-mir-1234, hsa-mir-1244-1, hsa-mir-1248, hsa-mir-125b-1, hsa-mir-1262, hsa-mir-1271, hsa-mir-128-1, hsa-mir-129-2, hsa-mir-1302-10, hsa-mir-1302-2, hsa-mir-1302-3, hsa-mir-1302-9, hsa-mir-146b, hsa-mir-1470, hsa-mir-191,
hsa-mir-2276, hsa-mir-3128, hsa-mir-3139, hsa-mir-3143, hsa-mir-3176, hsa-mir-3184, hsa-mir-3190, hsa-mir-330, hsa-mir-33b, hsa-mir-3605, hsa-mir-3619, hsa-mir-3678, hsa-mir-3691, hsa-mir-3908, hsa-mir-3921, hsa-mir-3927, hsa-mir-425, hsa-mir-4308, hsa-mir-4443, hsa-mir-4503, hsa-mir-4514, hsa-mir-4638, hsa-mir-4639, hsa-mir-4644, hsa-mir-4666a,
hsa-mir-4671, hsa-mir-4690, hsa-mir-4701, hsa-mir-4726, hsa-mir-4734, hsa-mir-4746, hsa-mir-4763, hsa-mir-4767, hsa-mir-4785, hsa-mir-4793, hsa-mir-4796, hsa-mir-508, hsa-mir-5087, hsa-mir-5188, hsa-mir-5191, hsa-mir-5194, hsa-mir-548ax, hsa-mir-548j, hsa-mir-5587, hsa-mir-5590, hsa-mir-568, hsa-mir-5690, hsa-mir-6073, hsa-mir-6077, hsa-mir-612,
hsa-mir-6129, hsa-mir-626, hsa-mir-6505, hsa-mir-659, hsa-mir-661, hsa-mir-670, hsa-mir-671, hsa-mir-6752, hsa-mir-6777, hsa-mir-6794, hsa-mir-6795, hsa-mir-6806, hsa-mir-6837, hsa-mir-6859-2, hsa-mir-7109, hsa-mir-7978, hsa-mir-8065, hsa-mir-8075, hsa-mir-8089, hsa-mir-9-1, hsa-mir-922, hsa-mir-9851

Level 2: binding at a promoter supported by high-throughput data (165):
hsa-mir-501, hsa-mir-15b, hsa-let-7a-2, hsa-mir-6859-3, hsa-mir-4646, hsa-mir-877, hsa-mir-21, hsa-mir-6780b, hsa-mir-196a-1, hsa-mir-4642, hsa-mir-186, hsa-mir-1255b-2, hsa-mir-762, hsa-mir-4326, hsa-mir-6766, hsa-mir-3173, hsa-mir-8072, hsa-mir-613, hsa-mir-340, hsa-mir-4525, hsa-mir-4470, hsa-mir-4749, hsa-mir-100, hsa-mir-6859-1, hsa-mir-4741,
hsa-mir-4750, hsa-mir-4438, hsa-mir-611, hsa-mir-3666, hsa-mir-555, hsa-mir-3652, hsa-mir-940, hsa-mir-3677, hsa-mir-3165, hsa-mir-4738, hsa-mir-6846, hsa-mir-7-1, hsa-mir-320b-2, hsa-mir-6825, hsa-mir-1236, hsa-mir-660, hsa-mir-4781, hsa-mir-5582, hsa-mir-423, hsa-mir-1909, hsa-mir-26a-2, hsa-mir-1302-11, hsa-mir-4706, hsa-mir-3130-2, hsa-mir-629,
hsa-mir-4720, hsa-mir-6802, hsa-mir-28, hsa-mir-658, hsa-mir-3146, hsa-mir-648, hsa-mir-548l, hsa-mir-6827, hsa-mir-4482, hsa-mir-5089, hsa-mir-6803, hsa-mir-548s, hsa-mir-3136, hsa-mir-491, hsa-mir-6893, hsa-mir-6764, hsa-mir-3121, hsa-mir-4727, hsa-mir-6755, hsa-mir-4485, hsa-mir-4771-2, hsa-mir-4523, hsa-mir-4804, hsa-mir-151a, hsa-mir-6125,
hsa-mir-3614, hsa-mir-1285-1, hsa-mir-6888, hsa-mir-641, hsa-mir-500b, hsa-let-7f-2, hsa-mir-26b, hsa-mir-6516, hsa-mir-5697, hsa-mir-3912, hsa-mir-16-2, hsa-mir-6882, hsa-mir-5706, hsa-mir-500a, hsa-mir-4651, hsa-mir-4519, hsa-mir-937, hsa-mir-502, hsa-mir-6878, hsa-mir-3667, hsa-mir-6514, hsa-mir-188, hsa-mir-4728, hsa-mir-6791, hsa-mir-4295,
hsa-mir-6747, hsa-mir-636, hsa-mir-3611, hsa-mir-7703, hsa-mir-532, hsa-mir-933, hsa-mir-3137, hsa-mir-6854, hsa-mir-548d-1, hsa-mir-6776, hsa-mir-30c-1, hsa-mir-33a, hsa-mir-5009, hsa-mir-4768, hsa-mir-4786, hsa-mir-3942, hsa-mir-1908, hsa-mir-98, hsa-mir-362, hsa-mir-3944, hsa-mir-6834, hsa-mir-5094, hsa-mir-3618, hsa-mir-4730, hsa-mir-320a,
hsa-mir-632, hsa-mir-5091, hsa-mir-7976, hsa-mir-499a, hsa-mir-6873, hsa-mir-30e, hsa-mir-4657, hsa-mir-4515, hsa-mir-600, hsa-mir-4655, hsa-mir-6783, hsa-mir-7111, hsa-mir-6804, hsa-mir-6812, hsa-mir-548aw, hsa-mir-5572, hsa-mir-3127, hsa-mir-6737, hsa-mir-4258, hsa-mir-378d-2, hsa-mir-4714, hsa-mir-939, hsa-mir-1277, hsa-mir-609, hsa-mir-1304,
hsa-mir-6797, hsa-mir-4782, hsa-mir-32, hsa-mir-7106, hsa-mir-3607, hsa-mir-6726, hsa-mir-6857, hsa-mir-1306, hsa-mir-6849, hsa-mir-6877, hsa-mir-4723, hsa-mir-6847, hsa-mir-1229, hsa-mir-4457, hsa-mir-196b
